Organism: Homo sapiens
Source: Harmonizome dataset COMPARTMENTS Curated Protein Localization Evidence Scores
Set type: cellular component
Association: protein-cellular component associations by integrating evidence from manual literature curation
Measurement: association by literature curation

Genes (24):
- FAM161A (FAM161 centrosomal protein A)
- RP1 (RP1 axonemal microtubule associated)
- TBCC (tubulin folding cofactor C)
- SPTBN5 (spectrin beta, non-erythrocytic 5)
- ARL3 (ARF like GTPase 3)
- CEP290 (centrosomal protein 290)
- RP1L1 (RP1 like 1)
- IFT122 (intraflagellar transport 122)
- IQCB1 (IQ motif containing B1)
- NPHP1 (nephrocystin 1)
- TOPORS (TOP1 binding arginine/serine rich protein, E3 ubiquitin ligase)
- WDR19 (WD repeat domain 19)
- IFT20 (intraflagellar transport 20)
- CETN1 (centrin 1)
- CETN2 (centrin 2)
- CETN3 (centrin 3)
- IFT140 (intraflagellar transport 140)
- MYO7A (myosin VIIA)
- KIF3A (kinesin family member 3A)
- GNAT1 (G protein subunit alpha transducin 1)
- TTC8 (tetratricopeptide repeat domain 8)
- IFT52 (intraflagellar transport 52)
- IFT57 (intraflagellar transport 57)
- IFT88 (intraflagellar transport 88)

Set: photoreceptor connecting cilium
A nonmotile primary cilium that has a 9+0 microtubule array and forms the portion of the axoneme traversing the boundary between the photoreceptor inner and outer segments. (Gene Ontology, GO_0032391)
